# chloride channel complex

Organism: Sus scrofa
Source: Gene Ontology annotations
Aspect: cellular component
Evidence codes: IBA biological aspect of ancestor; IEA electronic annotation

An ion channel complex through which chloride ions pass.

Genes annotated directly (1):
- CLCN7 (chloride voltage-gated channel 7): part of, IBA; IEA

Genes annotated directly: part of, IEA (9):
- TTYH3 (tweety family member 3)
- GABRA4 (gamma-aminobutyric acid type A receptor subunit alpha4)
- TTYH2 (tweety family member 2)
- TTYH1 (tweety family member 1)
- BEST1 (bestrophin 1)
- GABRB3 (gamma-aminobutyric acid type A receptor subunit beta3)
- CFTR (CF transmembrane conductance regulator)
- GABRG2 (gamma-aminobutyric acid type A receptor subunit gamma2)
- OSTM1 (osteoclastogenesis associated transmembrane protein 1)

Further genes annotated to more specific terms (2):
- GLRA1 (glycine receptor alpha 1)
- GLRA3 (glycine receptor alpha 3)

Identifier: GO:0034707
Parent terms: is a monoatomic ion channel complex
Child terms with annotated genes: glycine-gated chloride channel complex (2)
